# utilization of sulfur source: decreased (methionine S-oxide)

Organism: Saccharomyces cerevisiae S288C
Source: Saccharomyces Genome Database phenotype annotations

Genes whose perturbation gives this phenotype (1):
- MUP1 (Mup1p): null, classical genetics, defective in utilizing methionine sulfoxide as a sulfur source in a MET17 null background that exhib PMID:40288644

Parent terms: is a utilization of sulfur source: decreased
